microRNA: mmu-miR-448-5p
Species: Mus musculus
Database: DIANA-TarBase v9

Targets supported by HITS-CLIP (6):
- Ddx3y (DEAD box helicase 3, Y-linked)
- Pacs2 (phosphofurin acidic cluster sorting protein 2)
- B4galt1 (UDP-Gal:betaGlcNAc beta 1,4- galactosyltransferase, polypeptide 1)
- Copg2 (coatomer protein complex, subunit gamma 2)
- Uri1 (URI1, prefoldin-like chaperone)
- Ankfy1 (ankyrin repeat and FYVE domain containing 1)
